Set: UDP-glycosyltransferase activity
Species: Homo sapiens
Database: Harmonizome dataset GO Molecular Function Annotations 2025
Description: Catalysis of the transfer of a glycosyl group from a UDP-sugar to a small hydrophobic molecule. (Gene Ontology, GO_0008194)
Link: http://amigo.geneontology.org/amigo/term/GO:0008194
Set type: molecular function
Association: gene-molecular function associations from curated gene annotations
Measurement: association by literature curation

Genes (66):
A4GNT, B3GALNT2, B3GALT6, B3GAT3, B3GLCT, B3GNT6, B3GNT7, B3GNT9, B4GALNT1, B4GALNT2, B4GALNT3, B4GALNT4, B4GALT1, B4GALT4, B4GAT1, CSGALNACT1, CSGALNACT2, DDX18, EXT1, EXT2, EXTL1, GCNT2, GCNT3, GCNT4, GCNT7,
GXYLT1, GXYLT2, HAS2, HAS3, HEXA, HEXB, LARGE1, LARGE2, MGAT4A, MGAT4B, MGAT4C, MGAT4D, MOGAT1, OGT, PIGA, POGLUT1, POGLUT2, POGLUT3, POMGNT1, POMGNT2, UGT1A1, UGT1A10, UGT1A3, UGT1A4, UGT1A6,
UGT1A7, UGT1A8, UGT1A9, UGT2A1, UGT2A2, UGT2A3, UGT2B10, UGT2B11, UGT2B15, UGT2B17, UGT2B28, UGT2B4, UGT2B7, UGT3A1, UGT3A2, XXYLT1
